SPONDYLOCOSTAL DYSOSTOSIS, AUTOSOMAL RECESSIVE 3
Homo sapiens, DisGeNET, curated associations

UMLS: C1853296
Class: Disease or Syndrome

Associated genes (5):
- LFNG (LFNG O-fucosylpeptide 3-beta-N-acetylglucosaminyltransferase): score 0.70; CTD, GENOMICS_ENGLAND, UNIPROT; 2 papers
- DLL3 (delta like canonical Notch ligand 3): score 0.50; CTD; 0 papers
- RIPPLY2 (ripply transcriptional repressor 2): score 0.50; CTD; 0 papers
- HES7 (hes family bHLH transcription factor 7): score 0.30; CTD; 0 papers
- MESP2 (mesoderm posterior bHLH transcription factor 2): score 0.30; CTD; 0 papers
